Transcription factor: Sp7 (Sp7 transcription factor 7)
Species: Mus musculus
Database: TransmiR v3, ChIP-seq

Level 1: binding at a predicted promoter (2):
mmu-mir-6236, mmu-mir-101c
